MKRN1 (Homo sapiens): relations recorded in MSigDB transcription factor motif sets

MKRN1 has its expression controlled by ELK1; LEF1; MAZ.